TCF25 (TCF25 ribosome quality control complex subunit)
Homo sapiens, TFLink, small- and large-scale evidence

Targets (2741):
AAAS, AAMP, AAR2, AARS1, AARS2, AASDH, AATF, ABCA1, ABCA3, ABCB6, ABCD3, ABCD4, ABCF1, ABCF2, ABHD10, ABHD12, ABHD13, ABHD14A-ACY1, ABHD14B, ABHD15, ABHD16A, ABHD17B, ABHD18, ABI1, ABRAXAS2,
ABT1, ABTB2, ACACA, ACAD10, ACAD9, ACADM, ACADSB, ACBD5, ACER2, ACIN1, ACKR2, ACO2, ACOT13, ACOT8, ACOX1, ACOX3, ACP2, ACP6, ACSL3, ACSL6, ACTL6B, ACTR1B, ACTR3, ACTR8, ACVR2A,
ADAM17, ADAP2, ADAT2, ADGRG3, ADGRG6, ADHFE1, ADI1, ADNP, ADORA2A, ADSL, AEN, AFF4, AFG2B, AFMID, AGA, AGFG1, AGL, AGPS, AGT, AHCYL1, AHSA2P, AHSG, AIG1, AIMP2, AIP,
AJUBA, AKAP1, AKAP11, AKAP17A, AKAP7, AKIRIN2, ALCAM, ALDH18A1, ALG1, ALG11, ALG14, ALG3, ALG5, ALKBH1, ALKBH3, ALKBH5, ALS2, ALYREF, AMACR, AMBRA1, AMN1, ANAPC15, ANG, ANGEL2, ANKIB1,
ANKMY2, ANKRD11, ANKRD13A, ANKRD17, ANKRD18A, ANKRD24, ANKRD40, ANKRD46, ANKRD54, ANKS1A, ANKS4B, ANP32E, ANXA2, ANXA4, ANXA7, AOX1, AP1AR, AP2A1, AP2S1, AP3B1, AP3S1, AP4B1, AP4E1, AP4M1, AP5Z1,
APEX1, API5, APIP, APLF, APLP2, APMAP, APOA2, APOB, APOE, APOLD1, APPBP2, APTX, AQR, ARAP1, ARAP3, ARF1, ARFGEF2, ARFRP1, ARHGAP18, ARHGAP24, ARHGDIA, ARHGEF12, ARHGEF28, ARID1A, ARID1B,
ARID2, ARIH1, ARIH2, ARL14EP, ARL15, ARL16, ARL4D, ARL5B, ARL6IP1, ARMC1, ARMC7, ARPC2, ARPC4, ARPC4-TTLL3, ARPC5L, ARRDC2, ARSK, ARV1, ASB16, ASDURF, ASF1A, ASNSD1, ASPH, ASPHD1, ASXL1,
ASXL2, ATAD2B, ATAD5, ATF4, ATF6, ATG16L2, ATG2A, ATG3, ATG9A, ATL2, ATP13A1, ATP5F1B, ATP5F1E, ATP5MC1, ATP5MF-PTCD1, ATP5MK, ATP5PD, ATP6AP1L, ATP6V1B2, ATP6V1G1, ATP6V1G2-DDX39B, ATR, ATRN, ATXN1L, ATXN2,
ATXN2L, ATXN3, ATXN7L3, AUNIP, AURKA, AURKAIP1, AVPI1, AXIN2, B3GAT3, B4GAT1, BAG2, BAG3, BAG4, BAG6, BAHCC1, BAIAP2, BARHL1, BATF2, BAX, BAZ2A, BBS4, BCL2L1, BCL2L2, BCLAF1, BDH1,
BDP1, BECN1, BEND3, BET1, BFAR, BFSP1, BHLHE40, BICDL1, BICRAL, BIRC6, BLCAP, BLOC1S5-TXNDC5, BLOC1S6, BMF, BMPR1A, BMPR2, BMS1, BNIP1, BOD1L1, BOLA1, BOLA3, BORA, BORCS5, BPIFB2, BRAP,
BRCA1, BRD2, BRF2, BRK1, BRSK1, BST2, BTAF1, BTBD19, BTF3, BTF3L4, BTG1, BTG2, BUD13, BYSL, BZW2, C11orf65, C11orf98, C17orf75, C18orf32, C19orf38, C19orf73, C1orf50, C1orf52, C1orf74, C1RL,
C20orf96, C2CD2L, C2CD4A, C2CD5, C2orf15, C2orf42, C2orf68, C2orf76, C2orf92, C3orf38, C4orf46, C5orf15, C5orf63, C6orf120, C6orf52, C6orf62, C8G, C9orf85, CABLES2, CADM1, CAGE1, CALM1, CALM2, CALM3, CAMK2D,
CAMKMT, CAMLG, CAMTA1, CAND1, CAPRIN2, CAPZA2, CARF, CARHSP1, CARS1, CASC3, CASKIN2, CASP10, CASP8, CATSPERD, CBFA2T2, CBFB, CBX1, CBX3, CBX5, CCAR1, CCDC107, CCDC117, CCDC121, CCDC125, CCDC126,
CCDC138, CCDC148, CCDC174, CCDC18, CCDC191, CCDC25, CCDC6, CCDC61, CCDC66, CCDC77, CCDC82, CCDC83, CCDC86, CCDC87, CCDC88A, CCDC88C, CCDC97, CCN2, CCND3, CCNG1, CCNH, CCNI, CCNL1, CCNP, CCNYL1,
CCP110, CCSER2, CCT4, CCT6A, CCT6B, CD22, CD2AP, CD2BP2, CD68, CD72, CD8A, CDC16, CDC23, CDC25C, CDC37L1, CDC42, CDC7, CDC73, CDCA8, CDH24, CDIP1, CDK12, CDK13, CDK5RAP1, CDKAL1,
CDKL3, CDKN2AIP, CDKN2B, CEBPB, CEBPZ, CELSR3, CEMP1, CENPK, CENPO, CENPP, CENPQ, CENPS, CENPU, CEP104, CEP170, CEP250, CEP295, CEP63, CEP95, CES2, CFAP20, CFAP210, CFAP298-TCP10L, CFAP69, CFAP97D1,
CGGBP1, CHAT, CHCHD4, CHCHD5, CHCT1, CHD1, CHD8, CHD9, CHDH, CHGB, CHMP1B, CHMP3, CHP1, CHPF, CHRAC1, CHTOP, CHUK, CIAO2B, CIAPIN1, CIC, CILK1, CIP2A, CITED2, CKAP5, CKLF,
CKLF-CMTM1, CKS1B, CKS2, CLASP1, CLCF1, CLCN2, CLCN6, CLDN6, CLHC1, CLIC1, CLIC4, CLK1, CLN3, CLNS1A, CLTA, CLTC, CLYBL, CNBD2, CNBP, CNKSR3, CNOT1, CNOT2, CNOT9, CNPY3, CNPY4,
CNTD1, CNTNAP1, CNTRL, COA3, COA5, COA7, COG3, COG4, COG8, COL27A1, COMMD1, COPS2, COPS7B, COQ10B, COQ4, COQ9, COX10, COX15, COX16, COX17, COX18, COX20, COX5B, COX8A, CPAP,
CPEB2, CPNE1, CPQ, CPS1, CPSF1, CRADD, CRAMP1, CRBN, CREB1, CREB3, CREB3L4, CREBL2, CREBRF, CRELD1, CRIPAK, CRLS1, CRTC1, CRYL1, CS, CSE1L, CSF3, CSKMT, CSNK1G3, CSNK2A1, CSNK2B,
CSRNP2, CTDNEP1, CTDP1, CTDSP1, CTDSP2, CTDSPL, CTDSPL2, CUEDC2, CUL7, CWC15, CWC22, CWC25, CWC27, CWF19L2, CXADR, CYB561A3, CYB5R4, CYBA, CYBC1, CYP20A1, CYP2R1, DAD1, DAXX, DBI, DBP,
DBR1, DCAF11, DCAF17, DCAF8, DCAKD, DCBLD2, DCLRE1B, DCP1A, DCPH1, DCPS, DCTN1, DCTN5, DCTPP1, DCUN1D3, DDIT3, DDIT4, DDX18, DDX19A, DDX19B, DDX21, DDX25, DDX27, DDX42, DDX46, DDX47,
DDX50, DDX54, DDX6, DEAF1, DEDD2, DEMA1, DENND4A, DENR, DEPDC1B, DEPP1, DERL2, DFFA, DFFB, DGUOK, DHCR24, DHDDS, DHODH, DHPS, DHRS1, DHRS3, DHX15, DHX16, DHX29, DHX33, DHX34,
DHX35, DHX40, DHX8, DIABLO, DIDO1, DIMT1, DIP2C-AS1, DIXDC1, DLST, DLX2, DMAC2L, DNAAF10, DNAJA1, DNAJA2, DNAJA3, DNAJB2, DNAJB9, DNAJC11, DNAJC12, DNAJC19, DNAJC2, DNAJC25, DNAJC25-GNG10, DNAJC27, DNAJC30,
DNAJC5, DNMT3A, DOCK7, DOLK, DOP1A, DPM1, DPY30, DR1, DRAM1, DRG2, DSP, DSTN, DTD2, DUSP1, DUSP14, DUSP5, DUSP6, DXO, DYNLL1, DYNLRB1, DYNLT1, DYNLT2, DYNLT4, DZANK1, E2F3,
E2F5, E2F6, EAF2, EAPP, EARS2, ECI1, EDC4, EDEM2, EEA1, EEF1AKMT2, EEF1AKMT4-ECE2, EEF1B2, EEF1E1, EEF1E1-BLOC1S5, EEF2, EEF2K, EFCAB14, EFCAB7, EFHD1, EFNA1, EFNB1, EGR1, EIF1, EIF2A, EIF2AK1,
EIF2AK3, EIF2B3, EIF2B4, EIF2D, EIF2S1, EIF2S2, EIF3A, EIF3B, EIF3G, EIF3J, EIF3M, EIF4A1, EIF4A3, EIF4G2, EIF5A2, EIF5B, EIPR1, ELAC2, ELAVL3, ELF1, ELK4, ELL3, ELOB, ELOF1, ELOVL3,
ELP2, ELP4, ELP6, EMC2, EMC4, EMC7, EMC8, EMC9, EME1, EME2, EMG1, ENC1, ENDOG, ENOPH1, ENPP3, ENTPD6, ENTR1, ENY2, EP300, EPB41L4B, EPB41L5, EPG5, EPHA2, EPHX1, EPOP,
EPRS1, EPS8, ERBB2, ERBIN, ERC1, ERCC3, ERCC6L2, ERGIC2, ERI2, ERLEC1, ERMARD, ERRFI1, ESCO1, ESD, ESF1, ESYT1, ESYT3, ETAA1, ETFA, ETFDH, ETHE1, ETNK1, EVA1A, EXD1, EXD2,
EXOC3L4, EXOC8, EXOSC4, EXOSC6, EXOSC9, EXT1, EZR, FAM117B, FAM131A, FAM133B, FAM13A, FAM149B1, FAM151B, FAM162A, FAM168A, FAM187A, FAM216A, FAM220A, FAM227B, FAM228B, FAM234A, FAM32A, FAM3C, FAM76A, FAM8A1,
FAN1, FANCA, FANCC, FANCM, FASTKD1, FASTKD5, FAT1, FBF1, FBL, FBLN7, FBXL17, FBXL9P, FBXO11, FBXO15, FBXO28, FBXO30, FBXO31, FBXO34, FBXO36, FBXO38, FBXO46, FBXO48, FBXO5, FBXW5, FBXW7,
FBXW8, FDXR, FEM1A, FEM1B, FERMT1, FGA, FGD6, FGG, FITM2, FKBP1A, FKBP2, FLAD1, FLOT1, FLRT3, FLVCR1, FMC1, FMNL2, FNBP1, FNDC3A, FNDC3B, FNIP1, FOLR3, FOXK2, FOXN2, FOXQ1,
FOXRED2, FRAT2, FRS3, FSAF1, FTH1, FTL, FUBP1, FUCA2, FUS, FUT5, FYCO1, FZD1, FZD5, G2E3, G3BP2, G6PC3, GABARAP, GABARAPL1, GABARAPL2, GADD45B, GALK2, GALM, GALNS, GAN, GAPVD1,
GATAD1, GATAD2B, GATC, GATM, GCDH, GDF15, GDF5, GEMIN6, GEMIN7, GET3, GFOD2, GGA1, GGCX, GGNBP2, GGT7, GID8, GIN1, GINS1, GIPC2, GLB1L, GLG1, GLMN, GLRA1, GLRX, GLS,
GLTPD2, GLUD1, GMCL1, GMDS, GMEB2, GMPS, GNAI3, GNG4, GNL1, GNPAT, GOLGA2, GOLGA3, GOLGA5, GOLGA7B, GOLGA8A, GOLIM4, GOLT1A, GORASP2, GOSR1, GOSR2, GOT1, GPATCH11, GPATCH3, GPATCH4, GPATCH8,
GPBP1L1, GPI, GPN3, GPR137, GPR137C, GPR158, GPRIN1, GPT2, GPX1, GPX2, GPX4, GRB7, GRIK2, GRK4, GRM2, GSE1, GSK3B, GSPT1, GSR, GSTA4, GSTCD, GTF2A1, GTF2A2, GTF2F2, GTF2H1,
GTF2H4, GTF2I, GTF3C1, GTF3C2, GTF3C3, GTF3C4, GTPBP2, GUCD1, GUSB, GZF1, H1-10, H1-2, H1-4, H2AC11, H2AC20, H2AC4, H2AC6, H2AC7, H2AX, H2BC17, H2BC21, H2BC3, H2BC4, H2BC5, H3C1,
H4C1, H6PD, HAAO, HACD2, HADHA, HAL, HAPSTR1, HARS2, HASPIN, HAT1, HAUS2, HAUS3, HDAC1, HDAC11, HDAC4, HDAC5, HDGF, HEATR1, HEATR5A, HECTD1, HECTD3, HELB, HELQ, HEMK2, HERC5,
HERPUD1, HES1, HES4, HEXIM1, HIBADH, HIGD1A, HIGD2B, HIKESHI, HIRA, HLA-DMA, HLTF, HM13, HMGB1, HMGN3, HMGN4, HMGXB4, HNF1A, HNF4A, HNF4G, HNRNPA1, HNRNPA3, HNRNPAB, HNRNPC, HNRNPDL, HNRNPR,
HNRNPU, HNRNPUL1, HNRNPUL2, HNRNPUL2-BSCL2, HOMEZ, HPS3, HPS5, HRH3, HS3ST3B1, HSCB, HSD17B11, HSD3B7, HSDL2, HSF2, HSP90AA1, HSPA1A, HSPA1B, HSPA1L, HSPA4, HSPA5, HSPA9, HSPB1, HSPE1, HSPE1-MOB4, HTR5A,
HYCC2, IARS1, IBTK, ICE2, ID1, IDE, IDH3B, IER2, IER3, IER3IP1, IER5, IER5L, IFT140, IFT38, IFT56, IGF2BP1, IGF2R, IGFBP1, IGFL4, IGHMBP2, IKBKB, IKZF3, IKZF5, IL17RB, IL17RC,
IL1R1, IL1RAP, IL23A, IL32, IL4I1, IL4R, IL5, IL6ST, ILF2, ILF3, ILK, ILRUN, IMMP1L, IMMT, IMPDH2, ING2, ING4, INKA2, INO80B, INO80B-WBP1, INO80C, INSR, INTS14, INTS4, INTS5,
IPO11, IPO4, IPO7, IQCB1, IQCH, IQCN, IQGAP1, IQGAP2, IRF2, IRF2BP2, IRF2BPL, IRGQ, ISG15, ISL2, IST1, ITCH, ITGAE, ITGAV, ITPR1, ITPR2, ITPRIPL2, JAG1, JAK3, JARID2, JMJD4,
JMJD6, JRKL, JUN, JUNB, JUND, KANK1, KANSL1L, KANSL2, KAT14, KAT5, KAT6A, KAT7, KATNB1, KATNIP, KAZALD1, KBTBD4, KCNH6, KCNH7, KCNK12, KCTD20, KCTD3, KCTD5, KDM1A, KDM3A, KDM4D,
KDM6A, KDSR, KHDRBS1, KHK, KIAA0586, KIAA0753, KIAA1586, KIAA2013, KICS2, KIDINS220, KIF11, KIF16B, KIF18A, KIF21A, KIF22, KIF2A, KIFC1, KLF6, KLHDC10, KLHDC4, KLHL11, KLHL18, KLHL20, KLHL24, KLLN,
KMT2D, KMT2E, KMT5A, KNTC1, KPNA4, KPNA5, KPNA6, KRABD2, KRCC1, KRI1, KRR1, KRT8, KRT86, L2HGDH, LACTB2, LAMC1, LAMP1, LAMTOR1, LAMTOR5, LAPTM4A, LARS1, LASP1, LCORL, LDAH, LDHA,
LDLR, LEMD3, LETMD1, LGALS3BP, LGR5, LHFPL5, LIG3, LIG4, LIMA1, LIMS1, LIN28A, LIPT1, LMBR1L, LMNB1, LNPEP, LOC112694756, LONP2, LONRF3, LPIN2, LPIN3, LPXN, LRIG3, LRMDA, LRP10, LRP6,
LRPPRC, LRRC28, LRRC40, LRRC45, LRRC46, LRRC47, LRRC56, LRRC57, LRRC58, LRRC59, LRRC75B, LRRC8D, LRSAM1, LSG1, LSM1, LSM10, LSM14B, LSR, LTAP1, LTO1, LTV1, LUC7L, LUC7L2, LUC7L3, LYPLAL1,
LYSMD1, LYZ, M6PR, MAD2L1, MAD2L1BP, MAEA, MAFA, MAGEF1, MAGOHB, MAIP1, MAMDC4, MAML1, MAN1A1, MAN1A2, MAN1B1, MAN2C1, MANBAL, MANF, MANSC1, MAP1LC3B, MAP2K7, MAP3K7, MAP3K8, MAP3K9, MAP4,
MAPK1, MAPK11, MAPK14, MAPK1IP1L, MAPK8, MAPK8IP1, MAPK8IP2, MARCHF4, MARCHF7, MARCHF8, MARF1, MARK4, MAST1, MASTL, MAT2A, MAVS, MAZ, MBD5, MBD6, MBLAC2, MBTD1, MBTPS2, MCAT, MCEE, MCL1,
MCM4, MCM8, MCMBP, MCPH1, MCRIP1, MCU, MDH2, MDM2, MDP1, MEAF6, MECR, MED1, MED13, MED16, MED18, MED20, MED22, MED23, MED28, MED31, MED4, MED6, MEMO1, MEPCE, MERTK,
MET, METTL13, METTL14, METTL16, METTL18, METTL23, METTL25, METTL3, METTL5, MFAP1, MFF, MGA, MGAT2, MGAT4A, MGAT4B, MGME1, MGRN1, MGST3, MICOS10, MICOS10-NBL1, MIMS1, MIPOL1, MIS18BP1, MISFA, MITD1,
MIX23, MKKS, MKNK2, MLH1, MLLT1, MLLT6, MLX, MMP11, MMP15, MMUT, MNAT1, MNT, MOB1A, MOCS3, MOGAT3, MOGS, MON1B, MORC2, MORC3, MPHOSPH10, MPHOSPH6, MPI, MPLKIP, MRGBP, MRM1,
MRPL10, MRPL12, MRPL15, MRPL16, MRPL18, MRPL20, MRPL21, MRPL27, MRPL28, MRPL3, MRPL30, MRPL32, MRPL33, MRPL36, MRPL39, MRPL43, MRPL44, MRPL52, MRPL57, MRPL58, MRPL9, MRPS10, MRPS12, MRPS14, MRPS15,
MRPS16, MRPS18B, MRPS23, MRPS30, MRPS34, MRPS35, MRPS7, MSANTD2, MSH5, MSL1, MSMP, MT2A, MTBP, MTERF1, MTERF3, MTERF4, MTF2, MTFP1, MTFR1, MTFR2, MTG2, MTHFD2, MTIF2, MTIF3, MTMR12,
MTMR9, MTOR, MTR, MTREX, MTRFR, MTUS1, MTX2, MVB12A, MYADM, MYCBP2, MYDGF, MYL12A, MYLIP, MYO19, MYSM1, MZT1, NAA30, NAA35, NAB2, NABP1, NACC1, NADK2, NAE1, NAF1, NAGA,
NAGLU, NANP, NANS, NAPA, NAPEPLD, NARS2, NAT10, NAT9, NBEAL1, NBL1, NBPF1, NCAPD2, NCAPG, NCBP2AS2, NCBP3, NCOA3, NCOA5, NCOA7, NDE1, NDST2, NDUFA10, NDUFA12, NDUFA7, NDUFAB1, NDUFAF1,
NDUFAF2, NDUFAF4, NDUFAF5, NDUFAF7, NDUFB7, NDUFC2-KCTD14, NDUFS1, NDUFS4, NDUFS6, NDUFS7, NDUFV3, NECAB3, NECAP2, NEK2, NELFE, NEMF, NEMP1, NEURL2, NFATC3, NFE2L1, NFKB2, NFKBIA, NFS1, NFX1, NGDN,
NHERF1, NHLRC3, NHP2, NIF3L1, NIFK, NIPA2, NIT2, NKD1, NKTR, NLGN2, NLRC5, NME1, NME2, NME3, NOA1, NOB1, NOC3L, NOCT, NOL10, NOL6, NOL7, NOP10, NOP14, NOP16, NOP53,
NOP58, NOP9, NPC1L1, NPDC1, NPIPB2, NPPB, NPRL3, NPW, NQO1, NR0B2, NR1D1, NR6A1, NRAS, NRDC, NRL, NSD3, NSL1, NSMCE1, NSUN5, NSUN6, NT5DC2, NUCB1, NUDT17, NUDT2, NUFIP2,
NUMB, NUP133, NUP153, NUP188, NUP214, NUP37, NUP54, NUP58, NUP62, NUP85, NUP88, NUP98, NUS1, NUTF2, NUTM1, NXT1, OAZ1, ODAD3, ODAD4, ODC1, ODR4, OGDHL, OGFOD1, OGT, OLA1,
ORC2, ORC6, ORMDL1, ORMDL3, OSBPL6, OSBPL7, OSBPL8, OSER1, OSGEP, OSMR, OTUD6B, OTUD7B, OXA1L, OXLD1, P2RX6, P3H4, P4HB, PA2G4, PAAF1, PAAT, PABPC1L, PABPN1, PACC1, PACSIN2, PAFAH1B1,
PAFAH2, PAGR1, PAK1IP1, PALB2, PAN2, PAQR4, PARD6A, PARL, PARN, PARP2, PARPBP, PATL2, PAXBP1, PBRM1, PBX3, PC, PCBP1, PCBP2, PCBP4, PCDHB6, PCID2, PCIF1, PCK2, PCLAF, PCMTD1,
PCNP, PCNX4, PCSK1, PDCD10, PDCD11, PDCD2, PDCD2L, PDCD6, PDE12, PDE6D, PDE7A, PDHB, PDIA4, PDIA5, PDS5A, PDSS1, PEDS1, PEDS1-UBE2V1, PET117, PEX3, PEX39, PFDN4, PGAM5, PGAP4, PGBD1,
PGBD4, PGBD5, PGGT1B, PHAF1, PHB1, PHB2, PHF20, PHF3, PHF5A, PHIP, PHKG2, PHRF1, PHYH, PIBF1, PIDD1, PIF1, PIGL, PIGM, PIGO, PIGT, PIGW, PIH1D1, PIK3C2A, PIK3R1, PIK3R3,
PIK3R4, PIM1, PIP4K2B, PIP4P1, PITHD1, PIWIL2, PJA2, PJVK, PKMYT1, PKP2, PLAG1, PLEKHM3, PLGRKT, PLIN3, PLK3, PLS1, PMEL, PMPCA, PMS1, PMS2, PNISR, PNKD, PNN, PNPLA8, PNPO,
PNPT1, PNRC1, PNRC2, POC1A, POC5, PODXL2, POGK, POLDIP2, POLDIP3, POLE4, POLG, POLG2, POLH, POLN, POLR1A, POLR1F, POLR2A, POLR2K, POLR3B, POLR3D, POLR3E, POLRMT, POMT1, POP1, POU2F1,
POU4F2, PPAT, PPFIA3, PPIA, PPIG, PPIH, PPIL3, PPIL4, PPIP5K2, PPM1D, PPM1G, PPM1H, PPOX, PPP1CB, PPP1CC, PPP1R15B, PPP1R3C, PPP1R8, PPP2CA, PPP2R1A, PPP2R2A, PPP2R5A, PPP2R5B, PPP4C, PPP5C,
PPP6R1, PPRC1, PPWD1, PRADC1, PRDM10, PRDX5, PREPL, PRICKLE4, PRKCE, PRKDC, PRKN, PRMT2, PRMT5, PRMT6, PRMT7, PRNP, PROKR1, PRORP, PROSER1, PRP4K, PRPF18, PRPF19, PRPF3, PRPF40A, PRPF6,
PRPSAP1, PRRC2A, PRRC2B, PRRG2, PRRT1, PSAP, PSIP1, PSMA2, PSMA3, PSMA5, PSMB1, PSMB3, PSMB5, PSMB7, PSMC3IP, PSMC6, PSMD12, PSMD3, PSMD4, PSMD7, PSMD8, PSMD9, PSME3, PSME3IP1, PSME4,
PSPH, PSTK, PTCD1, PTCD2, PTDSS1, PTEN, PTGES3, PTK6, PTPN1, PTPN12, PTPN23, PTPN6, PTPN9, PTPRF, PTPRG, PTPRH, PTPRS, PTRHD1, PTTG1, PUM3, PUS10, PUS3, PWP1, PWWP2A, PWWP3A,
PXT1, QPCTL, QRSL1, R3HDM2, RAB10, RAB18, RAB1A, RAB21, RAB2B, RAB34, RAB3GAP2, RAB5IF, RAB7A, RABEPK, RABGEF1, RABGGTA, RABIF, RAD23A, RAD51C, RAD52, RAF1, RALBP1, RALGAPA1, RALGPS2, RAMAC,
RANBP2, RANBP3, RAP1GAP, RAP1GDS1, RAP2B, RAPGEF6, RAPH1, RBBP4, RBBP5, RBIS, RBM12, RBM14, RBM17, RBM18, RBM25, RBM28, RBM39, RBM42, RBM45, RBM4B, RBSN, RC3H2, RCC1, RCOR1, RDH10,
RDH11, RDH14, REEP3, RELA, REPIN1, RETSAT, REV1, REV3L, REX1BD, REXO4, REXO5, RFC1, RFC2, RFC3, RFESD, RFWD3, RFX2, RFX3, RFXANK, RGCC, RGL2, RGS5, RHBDD3, RHOB, RHOG,
RIC1, RIC8B, RIF1, RIMOC1, RIOK2, RIOX1, RIPK4, RITA1, RLF, RMI1, RMND1, RMND5B, RMP64, RNASE4, RNASEH1, RND1, RNF103, RNF111, RNF13, RNF130, RNF138, RNF139, RNF146, RNF149, RNF151,
RNF187, RNF20, RNF41, RNF43, RNF5, RNMT, RNPS1, RO60, ROMO1, RPAIN, RPAP1, RPF1, RPF2, RPIA, RPL10A, RPL11, RPL12, RPL13, RPL13A, RPL17-C18orf32, RPL19, RPL21, RPL23, RPL24, RPL26,
RPL27, RPL29, RPL34, RPL35, RPL36AL, RPL37, RPL38, RPL39, RPL41, RPL5, RPL7A, RPL9, RPLP0, RPLP1, RPLP2, RPP38, RPS10, RPS10-NUDT3, RPS11, RPS12, RPS13, RPS14, RPS15, RPS15A, RPS16,
RPS18, RPS19BP1, RPS2, RPS20, RPS21, RPS23, RPS24, RPS27, RPS3, RPS3A, RPS4Y1, RPS6, RPS6KB1, RPS7, RPS9, RPTOR, RPUSD4, RRAGA, RRAS, RRBP1, RRM2, RRM2B, RRP15, RRP8, RRS1,
RSBN1, RSBN1L, RSL1D1, RSPH3, RSRC2, RSRP1, RSU1, RTEL1-TNFRSF6B, RTKN, RTN3, RTN4IP1, RUSC2, RWDD1, RWDD4, SACK1D, SACK1G, SACM1L, SAE1, SAFB, SAMD10, SAMD4A, SAP30, SASS6, SAXO1, SAYSD1,
SBNO1, SCAF1, SCAF11, SCAMP1, SCAMP3, SCAPER, SCFD1, SCLY, SCN9A, SCRT1, SDC1, SDC4, SDHAF1, SDHB, SDHC, SDR39U1, SEC13, SEC22B, SEC23B, SEC23IP, SEC24A, SEC24C, SEC62, SEC63, SECISBP2,
SECISBP2L, SEH1L, SELENOK, SELENOW, SEM1, SENP7, SEPSECS, SEPTIN8, SERBP1, SERP1, SERPINA10, SERPINA11, SERPINA3, SERPINB9, SERPINE1, SERPINI1, SESN1, SESN2, SETD1B, SETD3, SETD6, SEZ6L2, SF1, SF3B1, SF3B3,
SF3B5, SF3B6, SFPQ, SFSWAP, SFT2D1, SFT2D3, SGK2, SGSM2, SGTA, SH2B3, SH2D5, SH2D6, SH3BP2, SH3D19, SHC1, SHLD1, SHLD3, SIAH2, SIKE1, SIRT1, SIRT3, SIRT6, SIX5, SKA3, SKIC2,
SKIC3, SKIDA1, SLAIN2, SLBP, SLC16A13, SLC16A6, SLC19A2, SLC1A5, SLC20A1, SLC20A2, SLC24A1, SLC25A10, SLC25A12, SLC25A13, SLC25A16, SLC25A32, SLC25A33, SLC25A36, SLC25A4, SLC25A51, SLC2A4, SLC2A4RG, SLC30A6, SLC33A1, SLC33A2,
SLC34A1, SLC35B3, SLC35D1, SLC35D2, SLC35E1, SLC35F5, SLC35H1, SLC38A12, SLC38A6, SLC39A3, SLC39A6, SLC3A2, SLC60A2, SLC68A1, SLC71A1, SLC7A11, SLC7A6OS, SLC7A7, SLIRP, SLU7, SLX4IP, SMAD2, SMAD5, SMAD6, SMARCC1,
SMC2, SMC3, SMC5, SMCHD1, SMCR8, SMDT1, SMG5, SMG7, SMIM13, SMIM15, SMIM26, SMLR1, SNAI1, SNAP23, SNAPC5, SNRNP70, SNRPA, SNRPA1, SNRPB, SNRPB2, SNRPC, SNRPD1, SNRPE, SNRPG, SNTB1,
SNTB2, SNX11, SNX17, SNX25, SNX29, SOCS1, SOCS3, SOCS7, SOD1, SOS1, SOS2, SOX9, SP2, SP5, SPAG9, SPAST, SPATA1, SPATA2, SPCS1, SPDL1, SPG7, SPHK1, SPHK2, SPIRE2, SPOP,
SPRED2, SPTBN1, SRARP, SRC, SRCAP, SREK1IP1, SRFBP1, SRGAP3, SRP14, SRP19, SRPRA, SRRM2, SRRM3, SRRM5, SRRT, SRSF1, SRSF11, SRSF2, SRSF3, SRSF4, SRSF6, SRSF9, SSBP1, SSTR5, SSU72,
ST13, ST3GAL1, ST3GAL2, STAG1, STAM, STAM2, STAMBP, STARD5, STAT3, STAT5B, STAU1, STC2, STEAP3, STK10, STK16, STK4, STK40, STMN3, STMP1, STOML2, STRADA, STRAP, STRIP2, STRN, STRN3,
STT3B, STX10, STX16, STX16-NPEPL1, STX2, STXBP4, STYXL1, SUCLA2, SUGCT, SUMF1, SUMO1, SUN5, SUPT3H, SUPT5H, SUPT7L, SUV39H2, SYAP1, SYNGAP1, SYNJ1, SYS1-DBNDD2, SYT14, TAB1, TACO1, TAF11, TAF12,
TAF1B, TAF5, TAF5L, TAF7, TAF8, TANGO6, TAOK1, TAOK3, TARS1, TARS2, TASOR, TASOR2, TBC1D15, TBC1D17, TBC1D22A, TBC1D8, TBCC, TBCD, TBL1X, TBL3, TBP, TBX3, TCEA1, TCERG1, TCF12,
TCF25, TCFL5, TCIM, TCP1, TCTA, TCTN1, TDG, TDP2, TEN1, TENT5A, TEP1, TERF2IP, TESK1, TET1, TEX10, TEX14, TEX22, TFB1M, TFB2M, TFG, TFRC, TGFBR2, TGFBRAP1, THADA, THAP5,
THAP9, THNSL1, THOC1, THOC6, THOP1, THRAP3, THUMPD2, TIA1, TIAL1, TIGD1, TIGD5, TIMM21, TIMM22, TIMM29, TIMM44, TINF2, TIPRL, TJAP1, TJP2, TK1, TK2, TKFC, TLCD3B, TLE3, TM2D2,
TM2D3, TM4SF1, TM7SF2, TM9SF1, TM9SF4, TMA7, TMBIM4, TMC7, TMCO6, TMED1, TMED2, TMEM128, TMEM131, TMEM140, TMEM14B, TMEM14C, TMEM177, TMEM179B, TMEM18, TMEM181, TMEM183A, TMEM186, TMEM208, TMEM214, TMEM230,
TMEM238, TMEM242, TMEM250, TMEM267, TMEM268, TMEM272, TMEM38A, TMEM41A, TMEM43, TMEM50B, TMEM63A, TMEM68, TMEM70, TMEM79, TMF1, TMSB10, TMUB2, TNFAIP3, TNFRSF10D, TNFRSF21, TNPO2, TNRC18, TNRC6B, TNRC6C, TOB2,
TOMM20, TOMM22, TOMM34, TOMM40, TOMM40L, TOMM5, TOMM6, TOP1, TOP3A, TOP3B, TOPORS, TOR4A, TOX4, TP53, TP53BP2, TP53INP1, TPD52L2, TPGS1, TPR, TPRKB, TPX2, TRA2B, TRAF7, TRAFD1, TRAM1,
TRAM2, TRAPPC11, TRAPPC12, TRAPPC13, TRAPPC4, TRAPPC6B, TRIAP1, TRIB1, TRIB3, TRIM15, TRIM24, TRIM25, TRIM26, TRIM27, TRIM4, TRIM41, TRIM44, TRIM47, TRIM52, TRIM69, TRIM7, TRIP4, TRMT11, TRMT112, TRMT13,
TRMT6, TRMT61B, TRNAU1AP, TRNP1, TRPC4AP, TRUB1, TRUB2, TSC2, TSC22D1, TSEN15, TSEN54, TSGA10, TSLIG1, TSLIG2, TSLIG3A, TSLIG3B, TSN, TSNAX, TSNAX-DISC1, TSNAXIP1, TSPAN10, TSPYL1, TSSK3, TSSK6, TSTD2,
TTC13, TTC17, TTC21B, TTC31, TTC32, TTC4, TTC6, TTC9C, TTPAL, TUBA1B, TUBA4A, TUBB2B, TUBB4B, TUBD1, TUBG2, TUBGCP3, TUBGCP5, TUBGCP6, TUFT1, TULP2, TUT4, TWNK, TXLNA, TXLNG, TXNDC11,
TXNDC16, TXNIP, TXNL4A, TXNRD2, TYMP, TYW5, UBA52, UBA6, UBAC2, UBAP2, UBC, UBE2B, UBE2D3, UBE2D4, UBE2F, UBE2F-SCLY, UBE2M, UBE2Q1, UBE2S, UBE2W, UBE2Z, UBE3D, UBFD1, UBL7, UBQLN1,
UBR1, UBR2, UBR3, UBR4, UBR5, UBXN2A, UBXN6, UEVLD, UGGT1, UGP2, UGT2A3, UIMC1, UNC13A, UNC45A, UNC50, UNC80, UNC93A, UNK, UQCC1, UQCC2, UQCC6, UQCRH, URB2, URGCP, UROD,
USF1, USP1, USP14, USP15, USP16, USP19, USP21, USP3, USP34, USP37, USP38, USP4, USP40, USP42, USP48, USP8, USP9X, USPL1, UTP14A, UTP15, UTP18, UTP25, UTP3, UTRN, UVSSA,
UXS1, VAMP8, VARS1, VARS2, VCPKMT, VEGFA, VEZT, VGF, VIL1, VIRMA, VMA12, VMO1, VMP1, VNN3P, VPS13B, VPS16, VPS25, VPS26B, VPS29, VPS33A, VPS4B, VPS52, VRK3, VRTN, VSIG10,
VSNL1, VTA1, VWA1, VWA7, VWC2L, WAPL, WBP1, WBP4, WDPCP, WDR1, WDR11, WDR12, WDR27, WDR31, WDR33, WDR35, WDR4, WDR43, WDR46, WDR48, WDR62, WDR74, WDR77, WDR93, WDSUB1,
WHAMM, WIPI2, WNT2B, WRAP53, WSB1, WWC2, WWP2, XBP1, XKR9, XPO5, XRCC2, XRN1, XRN2, XTBD1, XXYLT1, YBX1, YIF1A, YIPF2, YIPF3, YKT6, YLPM1, YPEL5, YTHDC1, YTHDC2, YTHDF1,
YTHDF3, YWHAQ, ZBED3, ZBED8L, ZBTB10, ZBTB18, ZBTB26, ZBTB35, ZBTB37, ZBTB4, ZBTB40, ZBTB43, ZBTB7B, ZC3H10, ZC3H11D, ZC3H15, ZC3H18, ZC3H4, ZC3H6, ZC3H7A, ZC3H7B, ZC3HC1, ZCCHC2, ZCCHC4, ZCCHC9,
ZCWPW1, ZDHHC14, ZDHHC5, ZDHHC7, ZFAND5, ZFAND6, ZFHX2, ZFP36L2, ZFP91, ZFP91-CNTF, ZFPM1, ZFR, ZFYVE16, ZFYVE27, ZHX1-C8orf76, ZHX2, ZKSCAN2, ZKSCAN4, ZKSCAN8, ZMAT1, ZMIZ1, ZMYND8, ZNF106, ZNF121, ZNF133,
ZNF148, ZNF16, ZNF165, ZNF180, ZNF181, ZNF184, ZNF2, ZNF207, ZNF224, ZNF227, ZNF253, ZNF263, ZNF284, ZNF318, ZNF319, ZNF329, ZNF335, ZNF337, ZNF350, ZNF394, ZNF398, ZNF407, ZNF410, ZNF414, ZNF425,
ZNF426, ZNF438, ZNF440, ZNF460, ZNF501, ZNF503, ZNF512, ZNF514, ZNF526, ZNF528, ZNF556, ZNF561, ZNF564, ZNF566, ZNF569, ZNF572, ZNF576, ZNF580, ZNF581, ZNF587B, ZNF589, ZNF598, ZNF621, ZNF622, ZNF623,
ZNF624, ZNF628, ZNF629, ZNF646, ZNF649, ZNF668, ZNF669, ZNF700, ZNF709, ZNF747, ZNF749, ZNF764, ZNF766, ZNF768, ZNF778, ZNF780A, ZNF780B, ZNF783, ZNF787, ZNF79, ZNF791, ZNF8, ZNF821, ZNF84, ZNF878,
ZNFX1, ZNHIT2, ZNHIT6, ZNRF2, ZNRF3, ZRANB2, ZSCAN12, ZSCAN16, ZSCAN25, ZSCAN30, ZSWIM3, ZSWIM6, ZSWIM7, ZUP1, ZWILCH, ZZEF1
